Transcription factor: ZBTB20 (zinc finger and BTB domain containing 20)
Species: Homo sapiens
Database: ChEA3 tissue library, all tissues
Content: genes co-expressed with the factor in samples of this tissue

Co-expressed genes (300):
KAT7, SENP7, BTBD9, KPNA5, CACNA1A, APOOL, HNRNPA1P54, PCNX2, DPP6, TBC1D8B, RPS6KA5, GBP1P1, PCDHB1, SHISA9, ZNF26, ZNF891, CYSLTR1, MGAT4C, RP11-113I24.1, C4orf36, SHOX, TRIM72, CD47, PPARA, ADAMTSL3,
AC006509.7, HERC2P8, ZNF506, PDGFA, GDPGP1, BTBD7P1, CDKL5, MTHFD2P1, PGBD4, HLA-DQA1, ZBTB8A, HOOK3, ZBTB8B, PDZD7, MCF2L2, ODF2L, NCALD, HERC2P5, TNRC6B, SAG, ZNF397, SLC9A4, TMEM212, ANK3, SPATA17,
CACNA1D, ARHGEF26, FAM221A, SPINK9, MPV17L, USP8, NAALADL2, AGO3, INTU, PPM1N, YIPF4, SFT2D2, ZNF688, KLLN, ABCC9, ASB3, LRRC37A, NEDD4, ZNF8, RPAP2, ZNF527, ANKRD36, SLC35E3, C15orf40, SUZ12P1,
FRK, CCDC122, ZNF793, CA5A, OR7E94P, BTN3A2, CTD-2521M24.4, FAM241A, ZNF445, GPM6A, ZNF66, MARVELD2, PIAS2, ZNF70, CDKL1, RIT1, NMD3, BMPR1B, DCUN1D3, SLITRK5, ZBTB25, LIPH, MIPOL1, RSKR, FBXL20,
RIPPLY3, SBF2, SPATA4, GPLD1, ALG14, RAB12, SRGAP3, CHST5, CFAP54, RP11-93O17.2, RP11-402K9.1, CCNB3P1, SCLY, RP11-503N18.5, SULT1B1, SLC60A2P1, TMEM45A, WTIP, SLITRK4, CHST12, FOXP1, TTC39C, COL28A1, TTC7B, PLD5,
SRGAP1, LSAMP, RP5-994D16.11, ASPA, RP5-1000K24.2, WDPCP, KIAA1210, OPHN1, XKR4, RP11-307A17.2, SCRG1, N4BP2L2, KB-1980E6.2, KLHL33, TSLIG3C, CNNM2, NDUFV3, CSPG4P12, HTATSF1P1, LPP, SULT1A1, RILPL1, PLA2R1, PCDHA4, TMEM145,
SLC25A16, RPSAP48, FBXO48, MYO3B, KIAA1328, ZNF280D, KCNJ15, CNR2, HMGN1P14, GSTO2, RNF152, C3orf70, FBXL17, RP11-358L22.2, EFCAB11, NEK5, CNOT7, MS4A10, GPR155, RP11-484L7.1, ORC4, RP11-10G12.2, FSIP2, PEX26, FTO,
TMEM106B, GPALPP1, CCDC30, ZNF385D, DMAC2L, AKAP9, ZNF556, OPRD1, AFMID, CHD9, METTL21A, PPM1K, GEMIN6, ZNF382, OSBPL6, ARIH1, EMX2, FAM110D, RP3-455H14.1, RP1-34L19.1, RHD, L2HGDH, DNASE1, KCNMB1, AC073065.3,
AP4S1, LRTM1, EFCAB12, CENPK, NMNAT1, SLC29A4, PLA2G4C, RP11-38O23.4, RFTN2, RP11-229P13.2, RP11-111M22.2, ACBD7, PLEKHA3, ZNF557, C2orf92, TTLL7, CLN5, KSR2, ZNF791, MOGAT3, RPS3AP46, NTNG1, STARD9, PCSK7, SMAD2,
NPAS3, RP11-331G2.6, CFAP69, GPR85, NIFKP4, EFR3B, SSH1, ERCC4, RP11-628J14.1, TOGARAM2, PDE6A, RP11-617J18.1, LMOD3, GABPB2, TRIM73, CMB9-22P13.1, NPM1P40, ZNF320, SYT14, MAGI2, TMEM213, CELF4, GPR35, CDH7, ATRX,
POLR2J3, PHC3, ABCA9, MBD5, SFI1, ANKRD36B, ZNF462, SLC25A48, DISP2, C2orf81, NEDD4L, OLA1P3, LRRC4C, SEZ6, SCUBE1, NRXN1, ZC3H11D, SERAC1, MYLK3, AC091493.1, MARCKSL1P2, PPIL6, RP11-484L7.2, FADS3, REV3L,
WDR17, RNASEH2B, ZNF414, XPNPEP3, ZNF713, NOG, KIN, KCNJ3, ATP10B, NCAM1, UBTFL9, PXYLP1, CACNB4, MDM4, FAM228B, ZNF570, CTD-2299E8.1, ZNF100, ASTN2, NEUROD2, PKD1L2, CADM1, RP11-473P24.2, ARL10, GRAMD4P3
